microRNA set: tetrahydrofolylpolyglutamate biosynthetic process (GO:0046901)
Species: Homo sapiens
Database: miEAA, GO Annotations indirect mature

microRNAs (18):
hsa-miR-365a-5p, hsa-miR-6807-5p, hsa-miR-140-3p, hsa-miR-4677-3p, hsa-miR-4286, hsa-miR-874-5p, hsa-miR-449b-3p, hsa-miR-4740-3p, hsa-miR-4758-3p, hsa-miR-124-3p, hsa-miR-8052, hsa-miR-222-3p, hsa-miR-6778-3p, hsa-miR-365b-5p, hsa-miR-7151-3p, hsa-miR-149-5p, hsa-miR-4438, hsa-miR-3199
